GO term: NAD+ diphosphatase activity
Species: Caenorhabditis elegans
Database: Gene Ontology annotations
Description: Catalysis of the reaction: NAD+ + H2O = AMP + NMN.
Identifier: GO:0000210
Synonyms: NAD(+) pyrophosphatase activity; NAD+ phosphohydrolase activity; NAD+ pyrophosphatase activity
Parent terms: is a dinucleotide phosphatase activity
Aspect: molecular function
Evidence codes: EXP inferred from experiment; IEA electronic annotation

Genes annotated directly (1):
- ndx-9 (NAD(+) diphosphatase;NAD-capped RNA hydrolase ndx-9): enables, EXP PMID:10873676; IEA
